Structure: mesenchymal layer of ventral pelvic urethra of female
Species: Mus musculus
Database: Alliance of Genome Resources curated wild-type expression
Identifier: EMAPA:31553
Parent terms: part of mesenchymal layer of pelvic urethra of female
Child terms with annotated genes: submucosa of ventral pelvic urethra of female (29); muscularis mucosa of ventral pelvic urethra of female (28); lamina propria of ventral pelvic urethra of female (36)
Aspect: anatomical structure

Genes expressed here (56):
- Acta2 (actin alpha 2, smooth muscle, aorta): (TS25, RNA in situ)
- Actg2 (actin, gamma 2, smooth muscle, enteric): (TS25, RNA in situ)
- Adgre1 (adhesion G protein-coupled receptor E1): (TS25, RNA in situ)
- Axin2 (axin 2): (TS25, RNA in situ)
- Bmp2 (bone morphogenetic protein 2): (TS25, RNA in situ)
- Cd44 (CD44 antigen): (TS27, RNA in situ); (TS25, RNA in situ)
- Crabp1 (cellular retinoic acid binding protein I): (TS25, RNA in situ)
- Ddr2 (discoidin domain receptor family, member 2): (TS25, RNA in situ)
- Dnmt1 (DNA methyltransferase 1): (TS27, RNA in situ); (TS26, RNA in situ); 2 more
- Dnmt3a (DNA methyltransferase 3A): (TS27, RNA in situ); (TS24, RNA in situ); 3 more
- Dnmt3b (DNA methyltransferase 3B): (TS24, RNA in situ); (TS23, RNA in situ)
- Eaf2 (ELL associated factor 2): (TS25, RNA in situ)
- Elf3 (E74-like factor 3): (TS25, RNA in situ)
- Ets1 (Ets proto-oncogene 1, transcription factor): (TS25, RNA in situ)
- Etv1 (ets variant 1): (TS25, RNA in situ)
- Fgf10 (fibroblast growth factor 10): (TS25, RNA in situ)
- Foxf1 (forkhead box F1): (TS25, RNA in situ)
- Frzb (frizzled-related protein): (TS25, RNA in situ)
- Fzd7 (frizzled class receptor 7): (TS25, RNA in situ)
- Gata2 (GATA binding protein 2): (TS25, RNA in situ)
- Hoxa13 (homeobox A13): (TS23, RNA in situ)
- Ilf3 (interleukin enhancer binding factor 3): (TS25, RNA in situ)
- Itga4 (integrin alpha 4): (TS25, RNA in situ)
- Jag1 (jagged 1): (TS25, RNA in situ)
- Kdm1a (lysine (K)-specific demethylase 1A): (TS24, RNA in situ); (TS23, RNA in situ); 1 more
- Lef1 (lymphoid enhancer binding factor 1): (TS25, RNA in situ)
- Lhx6 (LIM homeobox protein 6): (TS23, RNA in situ)
- Mbd2 (methyl-CpG binding domain protein 2): (TS25, RNA in situ)
- Mif (macrophage migration inhibitory factor (glycosylation-inhibiting factor)): (TS25, RNA in situ)
- Pdgfrb (platelet derived growth factor receptor, beta polypeptide): (TS25, RNA in situ)
- Pelo (pelota mRNA surveillance and ribosome rescue factor): (TS25, RNA in situ)
- Ptk2 (PTK2 protein tyrosine kinase 2): (TS25, RNA in situ)
- Rac1 (Rac family small GTPase 1): (TS25, RNA in situ)
- Rgs5 (regulator of G-protein signaling 5): (TS25, RNA in situ)
- Rnf187 (ring finger protein 187): (TS25, RNA in situ)
- Ror1 (receptor tyrosine kinase-like orphan receptor 1): (TS25, RNA in situ)
- Rspo2 (R-spondin 2): (TS25, RNA in situ)
- Rspo3 (R-spondin 3): (TS25, RNA in situ)
- Rspo4 (R-spondin 4): (TS25, RNA in situ)
- Six2 (sine oculis-related homeobox 2): (TS23, RNA in situ)
- Snai1 (snail family zinc finger 1): (TS25, RNA in situ)
- Snai2 (snail family zinc finger 2): (TS25, RNA in situ)
- Sqstm1 (sequestosome 1): (TS23, RNA in situ) PMID:22988430
- Srd5a2 (steroid 5 alpha-reductase 2): (TS25, RNA in situ)
- Tbx5 (T-box 5): (TS23, RNA in situ)
- Twist1 (twist basic helix-loop-helix transcription factor 1): (TS25, RNA in situ)
- Twist2 (twist basic helix-loop-helix transcription factor 2): (TS25, RNA in situ); (TS24, RNA in situ)
- Wnt11 (WNT family member 11): (TS25, RNA in situ)
- Wnt2 (WNT family member 2): (TS25, RNA in situ)
- Wnt2b (wingless-type MMTV integration siteWNT): (TS25, RNA in situ)
- Wnt3a (WNT family member 3A): (TS25, RNA in situ)
- Wnt4 (WNT family member 4): (TS25, RNA in situ)
- Wnt5a (WNT family member 5A): (TS25, RNA in situ)
- Wnt5b (WNT family member 5B): (TS25, RNA in situ)
- Wnt9a (WNT family member 9A): (TS25, RNA in situ)
- Zeb2 (zinc finger E-box binding homeobox 2): (TS25, RNA in situ)
